Organism: Danio rerio
Source: FishEnrichr library Phenotype GeneRIF
Set type: genes linked to the term through PubMed papers that mention both

Genes (12):
- agt (angiotensinogen)
- ap1b1 (adaptor related protein complex 1 subunit beta 1)
- atp1a1a.1 (ATPase Na+/K+ transporting subunit alpha 1a, tandem duplicate 1)
- atp6v1aa (ATPase H+ transporting V1 subunit Aa)
- edn1 (endothelin 1)
- ednraa (endothelin receptor type Aa)
- foxo1a (forkhead box O1 a)
- ppp3ca (protein phosphatase 3, catalytic subunit, alpha isozyme)
- prl (prolactin)
- slc12a10.2 (solute carrier family 12 member 10, tandem duplicate 2)
- slc4a4a (solute carrier family 4 member 4a)
- trim63a (tripartite motif containing 63a)

Set: sodium ion transport
